Organism: Rattus norvegicus
Source: miEAA, miRTarBase mature

microRNAs (1):
- rno-miR-499-5p

microRNA set: Ppp3ca
